Organism: Homo sapiens
Source: Harmonizome dataset MiRTarBase microRNA Targets
Set type: microRNA
Association: target gene-microRNA associations from low-throughput or high-throughput microRNA targeting studies
Measurement: association by data aggregation

Genes (1):
- NTRK3 (neurotrophic receptor tyrosine kinase 3)

Gene set: hsa-miR-617
microRNA 617. microRNAs (miRNAs) are short (20-24 nt) non-coding RNAs that are involved in post-transcriptional regulation of gene expression in multicellular organisms by affecting both the stability and translation of mRNAs. miRNAs are transcribed by RNA polymerase II as part of capped and polyadenylated primary transcripts (pri-miRNAs) that can be either protein-coding or non-coding. The primary transcript is cleaved by the Drosha ribonuclease III enzyme to produce an approximately 70-nt stem-loop precursor miRNA (pre-miRNA), which is further cleaved by the cytoplasmic Dicer ribonuclease to generate the mature miRNA and antisense miRNA star (miRNA*) products. The mature miRNA is incorporated into a RNA-induced silencing complex (RISC), which recognizes target mRNAs through imperfect base pairing with the miRNA and most commonly results in translational inhibition or destabilization of the target mRNA. The RefSeq represents the predicted microRNA stem-loop. [provided by RefSeq, Sep 2009] (NCBI Entrez Gene Database, 693202)
Link: http://mirtarbase.mbc.nctu.edu.tw/php/detail.php?mirtid=MIRT004881
